tle
Homo sapiens, Harmonizome dataset GeneRIF Biological Term Annotations

Set type: biological term
Association: gene-biological term associations from literature-supported statements describing functions of genes
Measurement: association by literature curation

Genes (29):
HTR1A KCND2 CASP2 OPRM1 IL1A APOE ASIC1 HHEX SLC6A4 GRIK1 HTR2A GPHN TLE3 DICER1 GRM5 TLE1 ABCB1 RBPJ TLE5 GNB3 CCL4 NOTCH1 CCL3 PTRH2 CPA6
IL1RN GAB2 CRMP1 IL6
